microRNA set: Malignant lymphoma
Species: Homo sapiens
Database: miEAA, MNDR precursor

microRNAs (3):
hsa-mir-17, hsa-mir-19a, hsa-mir-20a
